PHBR(WBbt:0005659)
Caenorhabditis elegans, WormEnrichr library Anatomic Associations WormBase 2018

Set type: genes associated with an anatomical structure

Genes (92):
- amx-1 (Lysine-specific histone demethylase 1B homolog)
- arl-13 (ADP-ribosylation factor-like protein 13B)
- arl-6 (ADP-ribosylation factor-like protein 6)
- arrd-4 (Arrestin C-terminal-like domain-containing protein)
- bra-1 (MYND-type domain-containing protein)
- C33A12.4 (TFIP11)
- cank-26 (Cilia- and flagella-associated protein 157)
- ceh-13 (Homeobox protein ceh-13)
- ceh-14 (LIM/homeobox protein ceh-14)
- che-2 (WD_REPEATS_REGION domain-containing protein)
- che-7 (Innexin)
- clc-6 (Clc-like protein)
- clhm-1 (Calcium homeostasis modulator protein)
- cnx-1 (Calnexin)
- cog-1 (Homeobox domain-containing protein)
- djr-1.2 (Glutathione-independent glyoxalase DJR-1.2)
- dkf-1 (Serine/threonine-protein kinase dkf-1)
- dmsr-1 (G-protein coupled receptor dmsr-1)
- dop-5 (G-protein coupled receptors family 1 profile domain-containing protein)
- dyf-11 (TRAF3-interacting protein 1)
- dyf-3 (Clusterin-associated protein 1 homolog)
- eat-4 (Major facilitator superfamily (MFS) profile domain-containing protein;putative vesicular glutamate transporter eat-4)
- egl-43 (Zinc finger protein egl-43)
- flp-4 (FMRF-Like Peptide)
- flp-7 (TPMQRSSMVRF-amide 2)
- fut-1 (Alpha-(1,3)-fucosyltransferase fut-1)
- gcy-12 (Receptor-type guanylate cyclase gcy-12)
- glp-1 (glp-1/Notch intracellular domain)
- gpa-1 (Guanine nucleotide-binding protein alpha-1 subunit)
- gpa-13 (Guanine nucleotide-binding protein alpha-13 subunit)
- gpa-14 (Guanine nucleotide-binding protein alpha-14 subunit)
- gpa-15 (Guanine nucleotide-binding protein alpha-15 subunit)
- gpa-2 (Guanine nucleotide-binding protein alpha-2 subunit)
- gpa-3 (Guanine nucleotide-binding protein alpha-3 subunit)
- gpa-6 (Guanine nucleotide-binding protein alpha-6 subunit)
- gpa-9 (Guanine nucleotide-binding protein alpha-9 subunit)
- gpc-1 (Guanine nucleotide-binding protein subunit gamma)
- hasp-1 (non-specific serine/threonine protein kinase)
- hlh-14 (Helix-loop-helix protein 14)
- ida-1 (Receptor-type tyrosine-protein phosphatase-like ida-1)
- ift-81 (Intraflagellar transport protein 81 homolog)
- inx-13 (Innexin)
- inx-19 (Innexin-19)
- jbts-14 (Transmembrane protein 237 homolog)
- K07C11.10 (BBSome-interacting protein 1)
- kqt-3 (Potassium voltage-gated channel subfamily KQT member 1)
- lite-1 (High-energy light unresponsive protein 1)
- mapk-15 (Mitogen-activated protein kinase 15)
- mir-124 (ncRNA)
- mks-5 (Protein fantom)
- myrf-1 (Myelin regulatory factor homolog 1, N-terminal)
- ncr-1 (NPC intracellular cholesterol transporter 1 homolog 1)
- ncs-1 (Neuronal calcium sensor 1)
- nekl-1 (non-specific serine/threonine protein kinase)
- nlp-1 (Neuropeptide-like protein 1)
- nphp-1 (Nephrocystin-1-like protein)
- nphp-4 (uncharacterized protein)
- npr-1 (Neuropeptide receptor npr-1)
- npr-5 (G-protein coupled receptors family 1 profile domain-containing protein)
- ocr-2 (Ion transport domain-containing protein)
- odr-4 (Odorant response abnormal protein 4)
- odr-8 (Ufm1-specific protease)
- osm-10 (Major sperm protein)
- osm-3 (Osmotic avoidance abnormal protein 3)
- osm-9 (Ion transport domain-containing protein)
- pdf-1 (Pigment dispersing factor homolog pdf-1)
- pdf-2 (Pigment dispersing factor homolog pdf-2)
- pdfr-1 (Calcitonin receptor-like protein 1)
- peli-1 (Protein pellino)
- pkc-1 (Protein kinase C;Protein kinase C-like 1B)
- pnc-1 (nicotinamidase)
- qui-1 (Protein qui-1)
- R102.2 (DUF4440 domain-containing protein)
- rgs-3 (RGS domain-containing protein;Regulator of G-protein signaling rgs-3)
- ser-3 (G-protein coupled receptors family 1 profile domain-containing protein)
- sgk-1 (Serine/threonine-protein kinase sgk-1)
- sid-3 (Tyrosine-protein kinase sid-3)
- snai-1 (C2H2-type domain-containing protein)
- sra-39 (Serpentine receptor class alpha-39)
- srb-6 (Serpentine receptor class beta-6)
- srd-16 (G-protein coupled receptors family 1 profile domain-containing protein)
- srh-18 (Serpentine Receptor, class H)
- srh-74 (Serpentine Receptor, class H)
- srp-2 (Serpin domain-containing protein)
- tax-6 (Serine/threonine-protein phosphatase 2B catalytic subunit)
- tbb-4 (Tubulin beta-4 chain)
- trak-1 (HAP1 N-terminal domain-containing protein)
- trpa-1 (Ion transport domain-containing protein;Transient receptor potential cation channel subfamily A member 1 homolog)
- tub-1 (Tubby protein homolog 1)
- unc-9 (Innexin;Innexin unc-9)
- vab-15 (Homeobox protein vab-15)
- Y55D5A.1 (Mediator complex subunit 8)
